# SEC61G

Organism: Homo sapiens
Source: Harmonizome dataset Pathway Commons Protein-Protein Interactions
Set type: interacting protein
Association: protein-protein associations from low-throughput or high-throughput protein-protein interaction data
Measurement: association by data aggregation

Sec61 gamma subunit. The Sec61 complex is the central component of the protein translocation apparatus of the endoplasmic reticulum (ER) membrane. Oligomers of the Sec61 complex form a transmembrane channel where proteins are translocated across and integrated into the ER membrane. This complex consists of three membrane proteins- alpha, beta, and gamma. This gene encodes the gamma-subunit protein. Alternatively spliced transcript variants encoding the same protein have been identified. [provided by RefSeq, Jul 2008] (NCBI Entrez Gene Database, 23480)

Genes (476):
ABI1, ABR, ACAP2, ACSF2, ADRM1, AGK, ANAPC7, ANKFY1, ANXA6, ANXA9, AP1S1, AP2A1, AP2A2, AP2B1, AP2M1, AP3B1, AP3D1, AP3M1, AP3S1, APPL2, ARAF, ARAP3, ARCN1, ARF6, ARFGEF1,
ARFGEF2, ARFRP1, ARHGAP1, ARHGAP17, ARHGAP18, ARHGAP8, ARHGEF1, ARHGEF10L, ARHGEF2, ARHGEF26, ARL15, ARL2, ARL5A, ARL6IP1, ARL8B, ATG3, ATP6V0C, ATP6V1A, ATP6V1B2, ATP6V1C2, ATP6V1D, ATP6V1E1, ATP6V1H, ATR, AURKA,
BAIAP2, BCAP31, BIN1, BLOC1S1, BLOC1S2, BLOC1S4, BNIP1, CAB39, CALM1, CALR, CASK, CDC23, CDC42, CDC42BPB, CDC42BPG, CDC42SE2, CDIPT, CDK1, CDK11A, CDK5, CHEK1, CHMP6, CHP1, CIB1, CISD2,
CKAP5, CLASP2, CLCN7, CLN5, CLPB, CLTA, COG3, COG4, COG5, COPB1, COPB2, COPE, COPZ1, CPLX1, CREB3, CSNK1D, CSNK2A2, CTSA, CUX1, DCTN2, DGKQ, DIAPH1, DNM1L, DOCK1, DOCK5,
DOP1B, DTNBP1, DUSP3, DYNC1I2, DYNC1LI1, DYNC1LI2, DYNLL1, DYNLRB1, ECSIT, EGFR, EHD1, EHD4, ELMO3, EPB41L2, EPB41L5, EPHB2, ERBB3, ERBIN, ERGIC1, ERGIC2, ERLIN2, EXOC1, EXOC2, EXOC3, EXOC4,
EXOC5, EXOC6, EXOC7, EXOC8, EXPH5, FERMT1, FGD3, FGD4, FIG4, FLII, FNBP1L, GADD45GIP1, GALC, GAPVD1, GBA1, GBF1, GDI2, GM2A, GNA11, GNAQ, GOLGA7, GOLIM4, GOLPH3, GOLPH3L, GOLT1B,
GOPC, GOSR1, GOSR2, GPRC5A, GRTP1, GSK3B, GTPBP1, HAUS1, HAUS3, HAX1, HGS, HIP1, HIP1R, HLA-B, HOOK1, HOOK2, HTT, ILK, IRF9, IST1, ITPK1, JAK1, KHDRBS1, KIF11, KIF5B,
KLC1, KLC2, KLC4, KNTC1, LAMP1, LAMP2, LAMTOR3, LANCL1, LEMD3, LIN7C, LRBA, LSG1, LYN, MAD2L1, MAP1S, MAP2K2, MAP2K3, MAP2K4, MAPK1, MAPK13, MAPK14, MAPK3, MAPK8, MAPKAPK2, MCM2,
MOB1B, MON2, MOSPD2, MTOR, MVB12A, MVP, MYO6, MYOF, NAAA, NAGLU, NAPA, NAPG, NCAPG, NCSTN, NEDD1, NEK6, NEK9, NEU1, NF1, NF2, NIBAN2, NKIRAS2, NRAS, NRF1, NSF,
NUDC, OSBP, OSBPL11, OSBPL3, OSBPL8, OXSR1, PACSIN2, PCTP, PCYOX1, PDCD4, PDS5A, PDS5B, PDZD8, PGAM5, PHLDA2, PHLDA3, PICK1, PIK3R1, PIK3R4, PITPNA, PITPNM1, PLA2G4A, PLEK2, PLEKHA1, PLEKHF2,
PLIN3, PMF1, PPM1B, PPP1CA, PPP2R1B, PPP2R2A, PPT1, PRKAA1, PRKAB1, PRKAG1, PRKAR2A, PRKDC, PSAP, PSEN1, PTK2, PTK2B, PTP4A1, PTPN1, PTPN6, PTPN9, RAB13, RAB18, RAB1A, RAB1B, RAB20,
RAB21, RAB25, RAB2A, RAB35, RAB3GAP2, RAB43, RAB5A, RAB5B, RAB7A, RAB8A, RAB9A, RABL2A, RAC1, RALA, RALB, RANBP1, RANGAP1, RAP1A, RAP1GDS1, RAP2B, RB1, RBX1, REPS1, RHEB, RHOA,
RHOF, RHOG, RHOT1, RHOT2, RIC8A, RIN1, RINT1, RMND1, ROCK1, RPS6KA1, RPS6KA3, RPS6KA4, RPS6KA5, RRAS, RRAS2, RSU1, RUFY1, SACM1L, SCAMP1, SCAMP2, SCAMP3, SCAMP4, SCARB2, SCFD2, SCYL1,
SDF4, SEC11A, SEC11C, SEC22B, SEC31A, SEC61A1, SEC61A2, SEC61B, SEL1L, SELENBP1, SEPTIN10, SEPTIN11, SEPTIN2, SEPTIN7, SEPTIN8, SEPTIN9, SFT2D2, SGK3, SH2D3A, SH3BP1, SH3GL2, SH3GLB1, SH3GLB2, SHD, SIGMAR1,
SKP1, SLC30A9, SMAD2, SMAD4, SMC1A, SMC3, SMC4, SNAP23, SNAP29, SNAPIN, SNF8, SNTB2, SNX1, SNX12, SNX13, SNX14, SNX15, SNX17, SNX2, SNX27, SNX3, SNX4, SNX5, SNX6, SNX7,
SNX8, SNX9, SPC25, SPCS1, SPCS2, SPCS3, STAM, STARD7, STAT1, STAT3, STAT5A, STAT5B, STAT6, STEAP3, STK38, STK39, STOML2, STX12, STX17, STX18, STX3, STX4, STX5, STX7, STXBP2,
STXBP3, SYK, SYNJ2BP, TAGLN2, TAOK1, TAOK3, TAP1, TAP2, TBC1D1, TBC1D10B, TBC1D15, TBC1D17, TBC1D4, TBC1D9B, TELO2, TGFBRAP1, TJP2, TLN1, TM9SF1, TMED1, TNFAIP8, TNK1, TRAPPC3, TRAPPC4, TRAPPC5,
TRIM28, TSC1, TSG101, TTC19, TTI1, TUBGCP2, TUBGCP3, TXLNA, UBC, UNC93B1, URGCP, USE1, USO1, USP9X, VAC14, VAMP3, VAPA, VAPB, VASP, VPS11, VPS16, VPS18, VPS25, VPS26A, VPS28,
VPS29, VPS33A, VPS33B, VPS35, VPS36, VPS37B, VPS39, VPS45, VPS51, VPS52, VRK1, VTA1, WASH2P, WASHC4, WASHC5, WDFY1, WDFY3, WLS, XPO4, XPO7, XPOT, YIF1A, YKT6, ZFPL1, ZW10,
ZWILCH

Link: http://www.ncbi.nlm.nih.gov/gene/23480
